# OCI-M1

Organism: Homo sapiens
Source: Harmonizome dataset Klijn et al., Nat. Biotechnol., 2015 Cell Line Gene Expression Profiles
Set type: cell line
Association: gene-cell line associations by differential expression of gene across cell lines
Measurement: gene expression by RNA-seq

Human acute myeloid leukemia cell line; established from erythroleukemia blasts, AML M6, of a 62-year-old patient following a 7-year chlorambucil treatment for chronic lymphocytic leukemia. (BRENDA Tissue and Enzyme Source Ontology, BTO_0004622)

High expression (1641):
SOS1, KRIT1, JAK2, UHRF2, RFX3, GAB2, AK3, RCL1, TENT2, BRD10, CDC37L1, RANBP6, PLPP6, KDM4C, DMAC1, RIC1, PLGRKT, ORC5, MRPL48, PLAC8L1, PPP2R2D, EEF1E1-BLOC1S5, USP48, TMEM126B, FLACC1,
TSSK6, NEO1, SPIN4, SOCS2, TFR2, PICALM, EEF1E1, RPS3, ZBED3-AS1, NEU3, ZNF844, ASNS, MIB1, CDK6, STK26, NHEJ1, PLRG1, APOC1, ZNF518A, TMEM126A, NFE2, SLC11A1, KMT5B, USP15, MGC16142,
APOL4, RBM48, DCAF15, GATAD1, ANKIB1, C4orf33, PEX1, ABCC4, NHLRC4, EXOC6, RNF24, PCF11, PGBD2, ZNF559-ZNF177, CRADD, ITPR1, ANKAR, ZNF177, TIGD7, TIMM44, MTERF1, PAAF1, CNOT10, SOS1-IT1, NARS2,
GDF11, AKAP9, LOC100129216, ACRV1, PRIMPOL, ZNF189, COA4, PIM1, LOC100133315, SCAMP1-AS1, ARHGEF6, EPRS1, LOC100506014, SAMD13, NDUFA13, RNF169, RFESD, CCDC162P, LOC81691, ARL15, SNRNP48, AURKC, AMHR2, INTS4, FAM133B,
KCTD21-AS1, ATF6, KCTD21, ABCB7, TMEM232, RNF144A, CC2D1A, WDR48, ADCY10, GART, ZRANB3, DEPDC4, TESMIN, CEP57L1, SUPT20H, ZNF559, OGA, YJU2B, ZNF442, FRG1, ZNF117, PIK3CB, STAT1, ZNF14, RPS6KC1,
CRBN, ICOSLG, RNF121, ZNF93, PSMB8-AS1, HIKESHI, LGALS9, MIIP, ZSCAN32, RSBN1L, BBS12, MTREX, TBC1D22B, SEC63, MTO1, ZNF627, ZNF317, IKZF4, ANK1, VAPA, RCBTB1, CSNK2A3, ZSCAN26, MORC3, LOC100507656,
PDZD8, ZNF333, FEM1A, RSF1, EXOSC8, MARCHF1, CRYBB2P1, CLNS1A, ESYT1, KSR1, ASH2L, HMBS, TTC32, LDB1, LOC100507412, IL18BP, TRAPPC11, LEPR, ARV1, IL27RA, MED12, WARS1, SLC13A3, CHEK1, PPID,
STXBP5, SCLT1, ZNF136, MTHFR, ZNF44, COLQ, ZNF876P, SLC4A1, DMTN, ARL8B, EIF1B-AS1, BRD4, CCAR1, MPP1, RCHY1, STAT5A, RNF138P1, ACSM3, GTPBP2, LAGE3P1, CWC22, ZNF641, EED, CFL1P1, ERMP1,
TSEN15, YIPF2, LOC441242, CYP51A1, VN1R1, PSMG1, PRMT9, GUSBP4, CRYZL1, MLLT10, BLOC1S5, CHML, ZNF426, TMED1, GMIP, SPAST, ZNF589, TMEM135, PRKACB, AURKAP1, NSMAF, STAT5B, SNHG1, KRI1, ECSIT,
ZNF197, NEK1, EPOR, VPS50, UBE2L6, USP35, TIGD4, ATP6V0A2, PPP6R3, CHPT1, ZNF391, YOD1, PROSER2-AS1, TMEM242, NKAPP1, DDX6, ANKRD27, TXNIP, ZNF773, TBPL1, PCK2, PHTF2, ZSCAN12, SCYL2, IARS1,
KIAA1586, TAP1, ITGA2B, ZNF451, OSBPL6, LOC100506844, UVRAG, SGMS1, EIF3G, ZBTB44, AAMDC, MTHFD1L, ZNF175, MINPP1, MT-TF, FHAD1, QNG1, DNMT1, CCDC62, LOC100506282, HNRNPA1P10, TRANK1, SENP6, ERI2, UBA6-DT,
KIF9-AS1, SPATA6L, FYRD1, CDC5L, FDX2, SIRAL2, RAPGEF2, LOC100379224, COX10, DIMT1, FAM114A2, HCG11, FOXN2, CSNK2A1, TCEA1, LINC01011, BTRC, MCTS2, ACBD6, NDUFC2, NBAS, TIMM29, PARD3B, THAP12, IRF1,
CSPP1, BOLA3-DT, ZNF614, REXO2, AFG1L, PDIK1L, TMEM217, TYW1, IFT74, HBS1L, DNM2, CUTALP, ZNF763, ZNF284, NUTM2A-AS1, CLCN4, HPS1, GAB3, NMI, ZHX1, LOC100129215, DNAJB13, FLT3LG, MINDY3, LRRC27,
ZNF605, ZNF674, KEAP1, KCNH2, ATP13A1, LOC100128416, ARRB1, ILF3-DT, LOC439994, ICAM5, PSTPIP2, IGHMBP2, ZNF132, DCAF4L1, ZNF224, CBR4, ZNF225, DECR1, CHKA, ESR2, SLC12A6, SUSD1, HSPA6, NDUFC2-KCTD14, MMS19,
FAM24B-CUZD1, TRMT11, MIR4685, CYP51A1-AS1, DIAPH1, FRRS1, CYP2R1, ZNF563, HERC2P9, AKAP8L, APOE, SEPHS2, ORC3, RNF41, RHEBL1, RREB1, APTR, GDPD1, NET1, CDRT4, AGPAT3, DRC8, RELT, CAB39, SNORD63,
ATP7B, DDX39A, FAM117A, TVP23C-CDRT4, GRK3, MOB1B, ZNF273, DNAJC12, LOC143188, HINT3, TRIQK, ABCE1, ASF1A, IPO11, POLD3, MAST4, CISH, NCOA7, SLC10A7, ZNF799, RBM43, PPOX, PGBD1, RYR3, MORC2,
TUBE1, LAMTOR1, ZNF766, DCAF6, SAMD9L, NUP54, LOC100293044, THYN1, SYCP3, ZNF564, ADHFE1, SMARCA4, POLR3B, ELOVL5, C8orf44-SGK3, ZNF765, DNAJC6, LOC100652894, IKZF5, FAM47E, WASH7P, CCDC90B, ZNF419, RNF130, CARM1,
SENP7, STAM, FPGT, P2RY11, ZFPM1, SUPT6H, ELAPOR2, PPP1R15A, SPATA9, MRPL4, DDX60, ZNF433, ATAD1, CTSC, MIR1182, C10orf88, RPS12, ZSCAN9, LARS1, TRAK2, EEF1AKMT2, ZNF420, CFP, ZNF610, KIF2A,
TAMM41, RBM7, BTN3A3, MIR4712, PPIP5K2, RAB6A, CASS4, SGK3, TMCC1-DT, ESCO1, LEPROTL1, RASSF5, ZNF615, ZNF221, GAS5, ZNF493, FNTA, LATS1, RRN3, PSMB9, PABPC1, GAS5-AS1, ZNF226, SNORD15A, STON2,
NADSYN1, GPR146, CTH, MRPL21, ARL13A, HERC5, GHRL, STXBP5-AS1, LOC283788, ZNF768, MYOM1, THUMPD3-AS1, LIAS, ZKSCAN8P1, HERC2P10, TMCO6, ZNF813, HERC2P2, ZNF222, ZNF202, E2F3, ENTPD3-AS1, TP53INP1, MXD1, UCHL5,
ZNF283, TDRD3, PGBD4, COPS5, TAP2, TGS1, SLTM, ZNF616, TNFSF13B, HOXB9, PPIL3, PARGP1, RPUSD3, MMS22L, SETD5, RTN4IP1, TFAM, NOL7, FLJ21408, KDM4A, FAM86C1P, ZNF416, POLR1HASP, LINC00921, DTX3L,
LCA5, GMPR, TBC1D23, SPIN2A, CARINH, MYO1F, CPED1, SNAP23, ZNF740, RTCA, KATNA1, LTC4S, ZNF69, ZNF578, FAM53C, PSMB8, GMDS-DT, CLCN5, IL15, PARP14, PSTK, INTS6, CATSPER2P1, POLR1H, PIP4K2A,
CNTLN, MGC16275, NLRP9, RBM12B, ZC3H8, DDX10, ZNF625-ZNF20, SLC18A2, CABIN1, UPF2, RAVER1, PPHLN1, ZKSCAN3, DYDC2, RUNDC3B, MSN, ERMAP, ZSCAN25, ZNF566, ZNF274, TECTA, BUB3, XRRA1, ZNF181, SDHAF3,
ARAP1, AGAP11, ZNF846, VPS13B, USP20, UFM1, TAF1A-AS1, CROT, ZNF671, ZNF302, PPP3CB, PCGF6, MAN2A2, BCL6B, TRIB3, TYK2, MARS1, LINC01023, RAD21, CIMAP1B, LOC401052, RPSAP9, SUPT3H, ZNF510, VRK2,
RB1CC1, LRRC37A2, CD2AP, SMAP2, STAR, FBXO7, FCHSD2, ADAT2, EIF3J-DT, TRMT10B, LRTM3, NUMA1, ZNF100, LYRM7, RPL3, RUMY4, LYL1, CEBPG, RIOK3, CCDC146, ABHD5, ARRDC4, GSEC, APOBEC3D, TAF8,
FER, USO1, THAP9, N4BP2L1, TTC17, ZKSCAN5, SNHG8, IMPACT, SHLD2, TMEM91, BMP2K, SATL1, ERI1, PRIM1, ELOF1, FAM89A, LOC654841, CCDC81, ATF7IP, TIGD1, COQ3, TADA3, ZNF34, SRP72, FAM227B,
ZNF496, TFRC, ZUP1, ZNG1F, RPS11, RAD21-AS1, CRPPA, CD4, RFK, LOC642441, AGER, PPAN-P2RY11, LOC100128130, ZNF571, TBC1D12, ZRANB1, TAF9, LOC100289098, LOC100507071, ABCB10, ZNF700, LINC00662, ENTPD1, RAB33B, ZGLP1,
STX17, ASPRV1, PTBP3, MKRN2, GATA2, TRAF3IP2-AS1, RWDD2A, CWC27, UCP2, H1-0, CATSPER3, PIK3C3, NUP43, ZNF888, ZNF681, LOC100506804, PKLR, APOL6, ZNF613, ERV3-1, PPARA, ZNF789, HPF1, ISOC1, SIGLEC10,
SATB2, IFITM1, BTN3A2, IFT46, ARHGEF2, CFAP58, NAA35, HSD17B11, SESN2, HHEX, TAF1L, ZNF350, RUMY1, CIDECP1, ZNF432, AIG1, ZNF329, RUNX1, TMEM164, AP3M1, KAT6A, ZNF300, SNX31, HDAC2, PPP3CA-DT,
ERFE, LMBR1L, MUSTN1, RSL24D1, BRWD1, SMC3, PROCA1, CARD8-AS1, SYBU, AKAP19, ZNF383, ALG8, CARS1, FLOT2, EIF1B, TIPRL, FPGT-TNNI3K, ATG16L2, SP140L, FAM216A, PPP5D1P, ZNF594, RUMY2, POGLUT1, DDIT4,
LAPTM5, CITED1, SAXO4, BLTP3A, PPP1R12A, CFAP68, APOBR, EIF4A1, PABPC3, VPS11, UBE3D, NPM3, RNGTT, LYN, ATP6V0A1, EPB41, RILP, NIPSNAP3B, ZSWIM3, VCPIP1, RAB38, CEP44, ZFAND1, ZNF485, SCAF8,
INHBE, RGS9BP, ZNF561, ACAD11, CARD8, STIMATE, RHOT1, MKS1, ZNF611, CARD9, ZNF558, NCOA2, CASP8AP2, ARAP1-AS2, PI4KAP2, FHL3, ZNRF1, PAPSS1, ST7L, YBX3P1, ZNF619, TMEM60, NUFIP2, ZNF234, GOLGA6L5P,
CLIC2, RNF214, LRRC69, LOC153684, MRPL45P2, TRNT1, MICU1, MIER1, DYRK1A, UPRT, SUGT1P3, CTSW, SPCS2P4, TSTD3P, ALAS1, RPUSD4, ZNF227, NCOA1, OSCAR, FBXL20, OTUD6B-AS1, TFDP2, ZNF461, PCM1, ZNF20,
WDR11, SPACDR, TBC1D15, SETX, SLC39A8, LAPTM4B, PLCB2, MYB, CHAC1, ZSCAN21, TEX30, HNRNPA1L2, KPNA5, KLHL8, RINL, EXO1, MIR497HG, ERAP1, MYC, ZCCHC3, IRF7, NUDT4B, CCPG1, FOXO3, SEPSECS,
CASP3, DNAAF4-CCPG1, BRWD3, ZCWPW1, WSB1, ZNF816, ECPAS, LOC730257, IDH1-AS1, ZNF22-AS1, INTS6L, TMOD4, PMS2P5, STARD7-AS1, CD164, HK1, KIF4B, ZNF732, LOC100505932, FAM20B, YARS1, PARP9, NLRP1, AARS1, SPCS2,
ZNF571-AS1, NKAPD1, WARS2, CCT6A2P, ZFP14, TBR1, DDIT3, LOC100507462, VSIR, LAT, GUCA1B, ZRANB2-AS1, MEX3B, CCT6A3P, LRRC8D, ANAPC10, NRSN2-AS1, ZNF141, TMEM216, THUMPD3, AARSD1, DNAAF3, INTS9, STAG3L2, ESD,
UBE2G2, FARS2, EMSY, ZNF546, ATXN7, ZNF266, ADAM32, C8orf44, DOCK11, ABRAXAS1, UBR5, DEMA1, LOC100506321, OXNAD1, HLTF, LRRC57, LOC100506674, CCDC77, NDEL1, UBR2, ZNF441, LOC100506713, ILF3, SPECC1L, RASGRP4,
TET1, STING1, TIAL1, STON1-GTF2A1L, GHRLOS, CDC40, RNF5, ARCN1, ITPR2, ZNG1E, KDM4A-AS1, ZNF816-ZNF321P, FBXL12, C2, BMP6, SPATA1, ELF2, CDC37, LIN9, CEP57, CNKSR3, ALKBH3, SPTLC2, DNAJC3-DT, CCDC28A,
IK, SLC25A38, ZNF22, VPS26A, PRKCSH, DNAH14, ECT2L, COP1, ANGEL2, TMEM81, GKAP1, RCOR1, FAM204A, ZNF134, DTWD1, ZNF529, THEMIS2, AIFM1, PTGS1, ZBTB34, NAA15, NLRC4, HLA-E, LOC284009, EMID1,
HIRA, PKN1, NCR3LG1, BOLA2B, TMEM131L, BUD13, SENP3-EIF4A1, AGAP6, SPAG7, CACNA1I, NKD2, PHACTR4, TBC1D32, AGPAT5, C19orf53, MIS12, ZNF814, NDC80, POLL, BTN3A1, KIZ, NUDCD1, ZNF721, PMS2P1, PHF11,
RPA2, NOXRED1, GBP1, ZNF562, HOMER1, ELMOD2, CNNM3-DT, GUF1, APOBEC3F, ALG9, SNORD98, SMIM3, FBXO30, RPP30, DCP2, SRBD1, PIBF1, CDC14A, FAM53B, SAMD9, ZNF439, SNHG32, RAB27A, GTPBP10, UROD,
SIRT5, SNX5, MAN1A1, SHPRH, MIR4737, LOC100335030, FES, NMU, TMEM42, YJEFN3, PSMA4, HLCS, PAQR8, RTCA-AS1, PJA2, MTMR3, ABRAXAS2, NSUN6, MAX, IFT122, GET1, IRF9, ZNF708, H4C5, ENTPD1-AS1,
ANKRD42, RHOG, BACC1, PPAN, THAP6, XPOT, TRIM5, ZNF233, EIF3A, DRG1, EMC3-AS1, TOP2B, ZNF85, TWF2, SLC9B2, DLEU1, UBAC1, LIN37, CLPB, PREPL, OTUD6B, LOC100506023, CBS, FCRLB, MSL2,
IL15RA, C10orf143, SPDYE3, SARNP, RO60, TEC, CCDC91, LOC100508782, FHIT, CKMT2-AS1, NIBAN1, ZNF585B, TRIM78P, CGAS, TPT1-AS1, MND1, TIPE1, CEP135, NUP107, STON1, PTPN7, SLC25A37, TENT5C, NT5C2, FAR2,
CCNY, NCAPG, ADM2, NUCB2, UCP3, ZBTB48, ANKRD17, LOC100506606, SNRPD3, ZNF443, ZNF585A, ZNF137P, TMEM143, RBM34, ZNF75A, STAT2, EMILIN2, ITIH4, ZNF407-AS1, LOH12CR2, PLSCR1, LIMD2, ZKSCAN8, SNX16, GOSR1,
IFIT3, TP53RK, OSGEP, FANCD2OS, ZNF321P, ZNF527, ZPR1, ECHDC1, TRIM6, FAM241A, NIPSNAP3A, RAB30-DT, CSTF2T, CCDC30, BCL2L13, ZNF223, R3HCC1L, SKA1, SLX1A, IFIT5, ADSL, NDUFS8, GOLPH3L, CEP152, SMCHD1,
LOC100507487, GPSM3, DDX50, ENOX2, CALCOCO2, CRKL, PUS10, RFXAP, CYB5R4, ZNF718, LRIF1, RILPL2, ALG5, RABEP1, LYPLAL1, CDK19, HMGN5, PPIL1, INTS7, CCDC159, PLAG1, RPS3A, ZNF430, HNRNPH3, ZNF16,
SLC31A1, GFI1, BRAP, SYNGAP1, MRPS18A, LRIG2, APOL1, SOCS1, ELAC1, DVL2, LOC100130691, ABHD16A, PHF3, ZNF551, POLR3C, KDM1B, PTER, LOC145783, MIR630, ZNF155, ITGAM, C12orf76, CDC42SE2, MTRFR, CNOT8,
NLK, BAZ1B, LINC00339, NBR2, HAX1, SRD5A3, EFCAB12, LYRM2, SKIC3, RHCE, ZNF254, GNAQ, MTRNR2L1, ZNF280D, LOC100506127, CCNDBP1, ASB8, RNF2, PDCD2, ZNF875, ZNF823, BGLAP, CCNB1IP1, IFIH1, PRORSD1P,
ATF3, PHF21A, WAC, TOMM70, LOC493754, ZNF417, PDE4DIP, ZNF101, ZBED3, NME6, LRRC70, NARS1, PIM2, CELA2B, BCL2, PDCD4-AS1, SLC39A3, SLC27A5, SMARCAD1, ANKLE1, SNAP29, CYP4V2, OARD1, ZNF675, GNL1,
ZDHHC11B, UBL7-DT, MAP3K7, WASH2P, LINC00852, APOBEC3C, TVP23C, BTAF1, EIF4EBP1, CATSPERE, HINFP, PUS3, SHLD1, PDIA3P1, RIPK2, IL12RB2, EIF3E, PARP10, GTF3C3, NVL, ZNF776, CDC42BPA, RNF5P1, TBCE, TFIP11,
ZNF680, RASSF1, INPPL1, DNAJC9, WRN, MTDH, MED23, B9D2, MACO1, USP45, GTF2H3, LINC00938, PRKAR2B, CNTRL, RBBP5, TBC1D31, TAS2R14, TMEM70, NOCT, PPP4R3B, BBC3, PCTP, PDCD4, CLDN15, IFIT2,
KLHL20, NSD3, LINC00174, USP33, GGNBP2, KCNIP2-AS1, RPS10P7, CPPED1, PI4KAP1, SNORD10, PLEKHA8P1, MLH1, ZNF852, LOC100505991, NDUFV2, LINC00471, HNRNPLL, STAC3, BTBD18, SETD4, TSPAN18, FNIP1, SERPINF1, GPBP1L1, HADHA,
MRPL45, CUTC, STT3A, TTC13, ZNF512, WBP1L, BCL2L11, TJAP1, TRIM25, APOOL, ZMAT5, LOC100147773, PODNL1, RPL23AP7, ZNF235, PYGM, LOC653712, GLUL, QTMAN, HIVEP2, ASAH1, CMSS1, LOC100506990, ZNF550, USP6NL,
ZNF440, TRAPPC6B, MIR4453HG, VHL, EPC2, WBP4, FAM8A1, PIGB, PSAT1, CHTOP, C6orf89, TTC9C, DEF6, ZNF770, CBX3P2, LINC01530, SNHG6, HPS4, STAG3L3, ZNF253, UPF3B, HLA-B, FBXO4, PROS1, TADA2A,
LCA5L, CES3, ZNF404, RAP1GDS1, PMS2P4, PRKDC, MRPL2, PCMT1, TMA16, MLANA, WDFY2, ZNF747, MT-TA, ST7-AS2, USP24, CASP10, GNPDA2, SLC71A3P, KLRG1, PIK3CA, MIR3614, DENND4A, KLHDC8B, SIRPB2, FKBP5,
UBE4A, OGG1, ZNF772, LINC01128, HTATSF1P2, INTS6-AS1, CEP83, ZNF561-AS1, CEP70, DDN, SAP30, CEP350, LOC100129033, CPQ, TXN2, STX18-AS1, EPS15, HOOK3, SLC48A1, MID1IP1, ZNF567, MBD4, UFL1, ZNF91, PIKFYVE,
LINC00999, CITED2, ZC3H15, RNF138, SH3BGRL, KCNMB3, ZNF836, GIGYF2, MT-TV, MRI1, NOAZFP, LOC643387, MBLAC2, ATP23, SDE2, NPIPB3, LTO1, MGST2, KIN, ZNF37A, ICE2, NBN, FLJ37201, MARCHF8, LOC646719,
TXK, TRIM6-TRIM34, TESK2, GRB10, VPS26C, LOC285074, ZNF581, SUPV3L1, TBX19, PIGY, TATDN3, SLC1A5, MIR939, MCMDC2, DHX58, RACK1, DZIP3, NLGN3, TMEM74B, FBXO46, APOL3, USP37, UBXN2B, ALDH5A1, ZNF782,
ZNF138, SCIMP, CCND3, ZFC3H1, TRIT1, CFAP210, USP6, PNLDC1, EPB41L4A-AS1, TRIM33, PCBP1-AS1, LOC286367, MRPS31, FGFBP3, ZMYND8, TBKBP1, LETMD1, ATP8B5P, XPNPEP1, ZNF530, PRCP, SCARF1, RAB24, NPL, INAFM1,
RMND1, TBXAS1, SWSAP1, RESF1, NPHP3-ACAD11, USP46-DT, TRIM22, KLHL15, NUDT17, EIF3H, CCNG1, SMIM8, RIPOR3, HMGB2, PBRM1, ACADM, ZNF525, VPS28, MIR1226, IRAK1BP1, RNF139, NLRC5, MCM3, DPY19L3, WAC-AS1,
CMBL, TOPORS, CIRSR, IQSEC2, CCNH, BRPF1, OMA1, SPIN2B, KLHL28, EXOSC1, METTL21A, ZNF473, UBE2Q2, NATD1, LOC100506379, TOP1MT, ARFGEF1, RIOK1, EYA3, WDR45, USP32, UBR3, PTPN1, PHACTR2, SNRPD1,
MATK, ANKZF1, ELF1, LOC100133331, PARP11, ARFIP1, TPCN1, RPS25, SLC26A4, DNAJC28, PBX2, DNM3, PRDM10-DT, ARID1B, PPIEL, MYDGF, GATD3, ZNF850, JARID2, GTPBP8, PHF6, MT-TM, SP100, ZNF506, NUDT3,
SCOC-AS1, HMBOX1, TNFRSF10A-DT, SEM1, SELPLG, ARMH3, N4BP2, INO80, VAMP4, ZKSCAN4, PILRA, RNF167, TSTD2, DCLRE1A, ARPC4-TTLL3, METTL6, POLR3GL, SBNO1, LINC02693, GAR1, ZNF19, FANCD2, LOC100507501, LAP3, PLPPR3,
BTF3L4, TNFSF10, LRPPRC, HDAC7, EYS, BRK1, GALNT4, RCBTB2, ATXN2, USE1, PRDX6, ARHGAP4, BBIP1, NSMCE2, MIA3, THAP1, DUSP12, CCDC25, WDR41, CS, MCM3AP-AS1, DCLRE1C, INCA1, SLC3A1, PDE4A,
MSH5, CENPC, C2CD3, PLAGL1, SUFU, SLC37A4, TAF4B, ITPRIP, SMARCC2, H2BC8, SPG11, FUZ, JMJD1C-AS1, GATAD2B, GEMIN8P4, HERC6
